Organism: Mus musculus
Source: miEAA, miRPathDB GO Biological process mature

microRNAs (4):
mmu-miR-1949, mmu-miR-27a-5p, mmu-miR-2861, mmu-miR-3058-5p

microRNA set: cell projection organization
